Organism: Gallus gallus
Source: Gene Ontology annotations
Aspect: biological process
Evidence codes: IBA biological aspect of ancestor; IEA electronic annotation

Genes annotated directly (3):
- PDK4 (pyruvate dehydrogenase kinase 4): involved in, IEA
- S1PR1 (sphingosine-1-phosphate receptor 1): involved in, IEA
- SIGLEC15 (sialic acid binding Ig like lectin 15): involved in, IBA

Further genes annotated to more specific terms (13):
- A0A8V0YBI2
- CARTPT (CART prepropeptide)
- DCSTAMP (dendrocyte expressed seven transmembrane protein)
- DEF8 (differentially expressed in FDCP 8 homolog)
- DLK1 (delta like non-canonical Notch ligand 1)
- GPR137B (G protein-coupled receptor 137B)
- INPP5D (inositol polyphosphate-5-phosphatase D)
- ITGB1 (integrin subunit beta 1)
- LOC100859819 (cocaine- and amphetamine-regulated transcript protein-like)
- MC4R (melanocortin 4 receptor)
- SYK (spleen associated tyrosine kinase)
- TNFRSF11A (TNF receptor superfamily member 11a)
- TNFSF11 (tumor necrosis factor superfamily member 11)

GO term: regulation of bone resorption
Any process that modulates the frequency, rate or extent of bone tissue loss (resorption).
Identifier: GO:0045124
Parent terms: is a regulation of bone remodeling
Regulates: regulates bone resorption
Child terms with annotated genes: negative regulation of bone resorption (4); positive regulation of bone resorption (9)
